production of miRNAs involved in gene silencing by miRNA (GO:0035196)
Danio rerio, FishEnrichr library GO Biological Process 2018

Set type: genes annotated to a Gene Ontology biological process

Genes (9):
- drosha (drosha ribonuclease III)
- ago2 (argonaute RISC catalytic component 2)
- lin28ab (lin-28 RNA binding posttranscriptional regulator Ab)
- dicer1 (dicer 1, ribonuclease III)
- ppp1r8a (protein phosphatase 1, regulatory subunit 8a)
- ppp1r8b (protein phosphatase 1, regulatory subunit 8b)
- snip1 (Smad nuclear interacting protein)
- mrpl44 (mitochondrial ribosomal protein L44)
- srrt (serrate RNA effector molecule homolog (Arabidopsis))
